Transcription factor: Irf7 (interferon regulatory factor 7)
Species: Mus musculus
Database: TransmiR v3, ChIP-seq

Level 1: binding at a predicted promoter (1):
mmu-mir-101c
